# 4-ene-Valproic acid

Organism: Homo sapiens
Source: Harmonizome dataset HMDB Metabolites of Enzymes
Set type: metabolite
Association: protein-metabolite associations by manual literature curation
Measurement: association by literature curation

Genes (18):
- ABAT (4-aminobutyrate aminotransferase)
- ACADSB (acyl-CoA dehydrogenase short/branched chain)
- CYP1A2 (cytochrome P450 family 1 subfamily A member 2)
- CYP2A6 (cytochrome P450 family 2 subfamily A member 6)
- CYP2B6 (cytochrome P450 family 2 subfamily B member 6)
- CYP2C18 (cytochrome P450 family 2 subfamily C member 18)
- CYP2C19 (cytochrome P450 family 2 subfamily C member 19)
- CYP2C8 (cytochrome P450 family 2 subfamily C member 8)
- CYP2C9 (cytochrome P450 family 2 subfamily C member 9)
- CYP3A4 (cytochrome P450 family 3 subfamily A member 4)
- CYP3A5 (cytochrome P450 family 3 subfamily A member 5)
- HDAC9 (histone deacetylase 9)
- PTGS1 (prostaglandin-endoperoxide synthase 1)
- SLC16A1 (solute carrier family 16 member 1)
- SLC22A5 (solute carrier family 22 member 5)
- SLC22A6 (solute carrier family 22 member 6)
- SLC22A7 (solute carrier family 22 member 7)
- UGT1A9 (UDP glucuronosyltransferase family 1 member A9)

Link: http://www.hmdb.ca/metabolites/HMDB13897
